Organism: Homo sapiens
Source: ChEA3 tissue library, osteoblast
Content: genes co-expressed with the factor in samples of this tissue

Co-expressed genes (300):
SNRNP70, DXO, ATXN2L, NEURL4, TEPSIN, VPS9D1, LENG8, DMWD, RP4-583P15.15, MAPK8IP3, CLK2, TSC2, CLASRP, SPPL2B, ZNF692, TEN1-CDK3, KHDC4, LCAT, FADS3, ZMIZ2, SH3GLB2, HDAC10, INPPL1, TNK2, GBA2,
NSUN5P1, SGSM3, MMP25, NXF1, LIME1, RECQL5, PABPC1L, SLC12A4, TTC31, LZTR1, CDK5RAP3, TAF1C, STK11IP, DMAP1, TMEM175, MAN2C1, AP1G2, AGAP6, EME2, CYTH2, GRIPAP1, MBD6, GGA3, ZNF767P, GLI4,
PKD1P6, RP11-574K11.31, ACIN1, FAM193B, GABBR1, LUC7L, SH2B1, PTPN23, BTBD19, ANAPC2, ECHDC2, TUBGCP6, TJAP1, VARS2, TBC1D3L, FCHSD1, KMT2B, FAM156A, KAT2A, ZBTB48, GTF2IP20, RP11-384K6.6, MICALL2, MINK1, ZNF276,
D2HGDH, NPIPA1, TYK2, AKAP17A, SFSWAP, HOOK2, ASB16, LY6G5B, AGAP4, EP400P1, TUBG2, YJEFN3, ROBO3, PILRB, LAT, GGA1, IL18BP, FBRSL1, CCDC159, NICN1, FLYWCH1, AAAS, RHBDF1, S100A1, DPH7,
SKIC2, LTB4R2, ZNF76, CHKB, PRKRIP1, WDR6, MAST2, RBM6, USP20, ZNF316, STX16, HCN3, CROCC, SRRM2, ASIC3, PLK3, CCNL2, PCSK4, SIRT7, RP11-206L10.2, UBE2G2, LPAR2, NDST2, RPL32P3, PKD1P1,
USP21, DTX3, WASH6P, GTF2IP12, ZDHHC8, AP000347.2, STAG3L3, MBD1, FHIP1B, NDOR1, NRBP2, PPIL2, RHBDL1, AHSA2P, IDUA, BAZ2A, SRSF5, SLC26A10P, RBCK1, SRSF6, GTPBP2, KIFC2, AGAP5, DVL3, ACAD8,
TRPV1, LTB4R, PLXNB2, AGER, ACAD10, SEC31B, ZGLP1, PAQR6, MZF1, TTLL3, DDX39B, GSDMB, NPIPB5, RPSAP11, ACCS, DMPK, NPEPL1, AC234582.1, FAM229A, THTPA, GNB3, KLHL17, GBA1LP, ABCB8, INTS3,
GS1-393G12.13, GOLGA8B, ELMOD3, AKAP8L, PROSER3, PRICKLE4, LMNTD2, DOCK6, COPS7B, SGSM2, IKBKB, NBEAL2, ATF6B, PBX2, CCDC154, WDR59, CLDN15, SHROOM1, TAFAZZIN, CALCOCO1, TMEM63A, VAMP1, RTEL1-TNFRSF6B, FBF1, PACS1,
INHA, FBRS, INTS11, YJU2B, CH17-5A7.1, TRPM4, MTA1, SGSH, PHLDB1, ADAMTS13, STK36, CDK10, IFFO1, PLXNA3, SYNGAP1, CSAD, RBM5, ATAT1, BICRA, NISCH, CLSTN3, LOC440461, SUGP2, ANKRD13D, SLC25A37,
MST1P2, ULK3, TMEM259, TECPR1, NCKAP5L, DYNLT4, RP11-274B21.2, GIGYF1, TMEM198, CALML6, MST1, DNASE1L2, RP5-966M1.6, OGT, RP11-5A19.5, CAMTA2, CYBC1, MRNIP, SETD1A, RP4-800G7.2, MAMDC4, PI4KAP2, ATN1, PLIN4, ZFTRAF1,
RP11-958N24.1, FHIP2B, CATSPERQ, LRRC14, SIN3B, TRIM8, ATG4B, ADAMTS7P3, METTL17, MATCAP1, CEP164, RABL2B, PNKP, CRAMP1, OSBPL7, ALS2CL, AC138969.4, HDAC7, TP53I13, SYNE4, ARHGAP9, RP11-793H13.10, RP4-669L17.8, EZH1, RXRB,
PNPLA2, CATSPERH, ZNF783, SPG7, CRTC2, PSORS1C2, ZSWIM8, INPP5E, HSF4, SCRIB, ANKZF1, ACADVL, PNISR, CENPT, DCAF8, RHOT2, DPH1, WASH5P, TMCO6, AP000347.4, RP13-104F24.1, FCSK, DELE1, HDAC6, SPTBN5

Transcription factor: CC2D1A (coiled-coil and C2 domain containing 1A)
